CMKLR1 (Homo sapiens): relations recorded in curated interaction databases

CMKLR1 interacts with ABCC4 (BioGRID) [PMID 33961781]; AMY1A (BioGRID) [PMID 33961781]; AMY1B (BioGRID) [PMID 33961781]; AMY1C (BioGRID) [PMID 33961781]; ATL2 (BioGRID) [PMID 33961781]; ATP2B2 (BioGRID) [PMID 33961781]; ATP2B4 (BioGRID) [PMID 33961781]; ATP9A (BioGRID) [PMID 33961781]; ATRIP (BioGRID) [PMID 33961781]; AUP1 (BioGRID) [PMID 33961781]; BTAF1 (BioGRID) [PMID 33961781]; CERS2 (BioGRID) [PMID 33961781]; CERS6 (BioGRID) [PMID 33961781]; CNIH4 (BioGRID) [PMID 33961781]; COQ5 (BioGRID) [PMID 33961781]; COQ8B (BioGRID) [PMID 33961781]; CST1 (BioGRID) [PMID 33961781]; CST2 (BioGRID) [PMID 33961781]; CST4 (BioGRID) [PMID 33961781]; DGAT1 (BioGRID) [PMID 33961781]; DNAAF5 (BioGRID) [PMID 33961781]; DNM3 (BioGRID) [PMID 33961781]; DOLK (BioGRID) [PMID 33961781]; DPY19L1 (BioGRID) [PMID 33961781]; ECPAS (BioGRID) [PMID 33961781].
CMKLR1 interacts with ECSIT (BioGRID) [PMID 33961781]; ELOVL2 (BioGRID) [PMID 33961781]; EXOC3 (BioGRID) [PMID 33961781]; EXOC4 (BioGRID) [PMID 33961781]; EXOC5 (BioGRID) [PMID 33961781]; EXOC6 (BioGRID) [PMID 33961781]; FADS1 (BioGRID) [PMID 33961781]; FAM241B (BioGRID) [PMID 33961781]; FANCD2 (BioGRID) [PMID 33961781]; FASTKD1 (BioGRID) [PMID 33961781]; FITM2 (BioGRID) [PMID 33961781]; GNL3L (BioGRID) [PMID 33961781]; GPAT4 (BioGRID) [PMID 33961781]; GPR89A (BioGRID) [PMID 33961781]; GPR89B (BioGRID) [PMID 33961781]; GPRC5B (BioGRID) [PMID 33961781]; HELLS (BioGRID) [PMID 33961781]; INTS1 (BioGRID) [PMID 33961781]; INTS2 (BioGRID) [PMID 33961781]; JAK1 (BioGRID) [PMID 33961781]; KIAA2013 (BioGRID) [PMID 33961781]; KIDINS220 (BioGRID) [PMID 33961781]; LEMD2 (BioGRID) [PMID 33961781]; MCU (BioGRID) [PMID 33961781]; MTOR (BioGRID) [PMID 33961781].
CMKLR1 interacts with MTX3 (BioGRID) [PMID 33961781]; NAT14 (BioGRID) [PMID 33961781]; NOCT (BioGRID) [PMID 33961781]; NOMO3 (BioGRID) [PMID 33961781]; NR2F2 (BioGRID) [PMID 33961781]; OPA1 (BioGRID) [PMID 33961781]; OXA1L (BioGRID) [PMID 33961781]; PDS5A (BioGRID) [PMID 33961781]; PDS5B (BioGRID) [PMID 33961781]; PDXDC1 (BioGRID) [PMID 33961781]; PEX3 (BioGRID) [PMID 33961781]; PTDSS2 (BioGRID) [PMID 33961781]; RAB5IF (BioGRID) [PMID 33961781]; RETREG3 (BioGRID) [PMID 33961781]; ROBO1 (BioGRID) [PMID 33961781]; SACM1L (BioGRID) [PMID 33961781]; SC5D (BioGRID) [PMID 33961781]; SFXN3 (BioGRID) [PMID 33961781]; SGPP1 (BioGRID) [PMID 33961781]; SIGMAR1 (BioGRID) [PMID 33961781]; SLC19A2 (BioGRID) [PMID 33961781]; SLC25A24 (BioGRID) [PMID 33961781]; SLC25A46 (BioGRID) [PMID 33961781]; SLC35B2 (BioGRID) [PMID 33961781]; ST3GAL3 (BioGRID) [PMID 33961781].
CMKLR1 interacts with STXBP1 (BioGRID) [PMID 33961781]; STXBP2 (BioGRID) [PMID 33961781]; TARBP1 (BioGRID) [PMID 33961781]; TFB2M (BioGRID) [PMID 33961781]; TIMELESS (BioGRID) [PMID 33961781]; TIMM29 (BioGRID) [PMID 33961781]; TM9SF3 (BioGRID) [PMID 33961781]; TMCO1 (BioGRID) [PMID 33961781]; TMEM11 (BioGRID) [PMID 33961781]; TMEM186 (BioGRID) [PMID 33961781]; TMEM259 (BioGRID) [PMID 33961781]; TMEM87A (BioGRID) [PMID 33961781]; TPST1 (HPRD) [PMID 17558413]; TPST2 (HPRD) [PMID 17558413]; TUBGCP2 (BioGRID) [PMID 33961781]; TUBGCP3 (BioGRID) [PMID 33961781]; TUBGCP4 (BioGRID) [PMID 33961781]; TVP23C (BioGRID) [PMID 33961781]; UBAC2 (BioGRID) [PMID 33961781]; UNC93B1 (BioGRID) [PMID 33961781]; VKORC1L1 (BioGRID) [PMID 33961781]; VPS50 (BioGRID) [PMID 33961781]; VPS52 (BioGRID) [PMID 33961781]; VPS53 (BioGRID) [PMID 33961781]; WAPL (BioGRID) [PMID 33961781].
CMKLR1 interacts with XPR1 (BioGRID) [PMID 33961781]; YIPF3 (BioGRID) [PMID 33961781]; ZW10 (BioGRID) [PMID 33961781].